# alpha-glucosidase activity

Organism: Bos taurus
Source: Gene Ontology annotations
Aspect: molecular function
Evidence codes: IEA electronic annotation

Catalysis of the hydrolysis of terminal, non-reducing alpha-linked alpha-D-glucose residue with release of alpha-D-glucose.

Genes annotated directly (2):
- GANC (glucosidase alpha, neutral C): enables, IEA
- GANAB (glucosidase II alpha subunit): enables, IEA

Further genes annotated to more specific terms (5):
AGL GAA MGAM MOGS SI

Identifier: GO:0090599
Parent terms: is a glucosidase activity
Child terms with annotated genes: amylo-alpha-1,6-glucosidase activity (1); glucan 1,4-alpha-glucosidase activity (3); alpha-1,4-glucosidase activity (3); Glc3Man9GlcNAc2 oligosaccharide glucosidase activity (1); oligo-1,6-glucosidase activity (1); sucrose alpha-glucosidase activity (1); glucan 1,3-alpha-glucosidase activity (1); glucan 1,6-alpha-glucosidase activity (1); Glc2Man9GlcNAc2 oligosaccharide glucosidase activity (1)
